Multiple Carboxylase Deficiency, Neonatal or Early Onset Form
Homo sapiens, SMPDB, Enrichment Map gene sets

Identifier: SMP0000564

Genes (4):
ACACB, BTD, HLCS, SPCS1
